Organism: Mus musculus
Source: Alliance of Genome Resources disease annotations
Evidence codes: IEA electronic annotation

Associated genes (1):
- Cd4 (CD4 antigen): implicated via orthology, IEA based on Cd4 (Rno)

Disease: sialadenitis
A salivary gland disease that is characterized as an infection of the salivary glands.
Identifier: DOID:10303
Synonyms: chronic sialadenitides; Chronic Sialadenitis; irradiation-induced sialadenitides; Irradiation Induced Sialadenitis; Salivary Gland Adenitides; Salivary Gland Adenitis
Parent terms: is a salivary gland disease
